Transcription factor: MBD3 (methyl-CpG binding domain protein 3)
Species: Homo sapiens
Database: ChEA3 tissue library, pancreas
Content: genes co-expressed with the factor in samples of this tissue

Co-expressed genes (300):
POLRMT, STK11, BTBD2, CSNK1G2, CACTIN, REXO1, NELFB, NCLN, RFX1, XAB2, FAAP100, TBC1D10B, SF3A2, MAP3K11, MAP2K7, WDR81, ZNF205, RFNG, ZNF282, GNA11, GPS1, TRMT2A, BRAT1, CTBP1, PIGQ,
BRF1, SCAMP4, STK25, WDR24, ALDH16A1, MED16, DCAF15, INPP5E, PHRF1, FKBP8, ZNF444, EVI5L, FZR1, SAMD1, SIX5, DGKQ, RBM10, LRRC14, ERF, AGAP3, MIER2, ZNF768, SELENOO, CASKIN2, KMT2B,
EGLN2, RAVER1, DUS1L, FBXL19, FBF1, ZDHHC8, NEURL4, MIIP, SPNS1, PACS2, CC2D1A, TAOK2, SCRIB, ARHGAP39, CAPN10, ABHD17A, LMF2, HSF1, FASTK, ANAPC2, DHX34, HGS, TUBGCP2, AP2A1, MAZ,
APBA3, ADAT3, ZNF865, NELFA, ZNF653, ATP13A1, DDX51, ZNF213, DVL1, MLLT1, KLHL17, PIDD1, PRR12, INTS11, SH3GL1, GATD1, SPRN, TMEM250, EPN1, SCAF1, NDOR1, LZTS2, TRABD, CEP131, CLCN7,
SNAPC4, MTA1, C1orf159, FIZ1, LRSAM1, THOP1, SIRT6, MAEA, SPOUT1, ARHGDIA, FBXW5, INTS1, AP3D1, AP5Z1, DGKZ, CHMP1A, E4F1, PLEKHH3, PNPLA6, PTOV1, FLYWCH1, CIC, ZNF517, CHERP, SMPD4,
PFKL, STRN4, BCAR1, MFSD12, ALG12, TPRN, CTDSP1, CARD10, TRIM11, SPATA20, CTB-50L17.10, RABEP2, EDC4, BOP1, ATAD3B, MIGA2, SLC4A2, ZGPAT, NCKAP5L, OGFR, HACL2, SLC38A10, EML3, GSDMD, MIB2,
RPUSD1, CLUH, TMEM259, MXD4, MED25, PELP1, ESRRA, TBL3, C19orf47, MED15, ZBTB17, NR1H2, SBNO2, ZNF598, DDX54, LRRC45, NECAB3, WIZ, PPP1R12C, TMUB1, ADAMTS13, PIP5K1C, PTPN23, TOP3B, ARMC5,
ZNF579, MAP2K2, XYLT2, RHOT2, RABL6, STK11IP, KCTD17, NOC4L, GIPC1, ZNF316, HDAC10, TRAF2, CDAN1, BOK, INO80E, GTPBP6, LRFN4, SHARPIN, ATG2A, ZFTRAF1, ZNF837, CIAO3, DMWD, PGAP6, ZNF574,
RAB40C, AXIN1, TRMT1, CPTP, TONSL, GTPBP3, LZTR1, DYNC2I2, COQ8B, PEX10, CROCC, BICRA, SLC75A1, RAB11FIP3, NLRX1, UNKL, ZNF358, TBCD, ABCB8, UCKL1, FBRS, PKD1P6, TEPSIN, DPP9, ATP13A2,
MED22, MUS81, DUS3L, ABCC10, FBXL6, TRAPPC14, AKT1, ZACN, PRR5, TBC1D17, NCAPH2, RNF126, CYBC1, SLC25A10, CDC37, ZNF335, ZNF787, CAPN15, SIRT7, SH2B1, PNKP, EME2, RNF31, PICK1, SCNN1D,
SGSH, TKFC, MEN1, NUP62, GGA1, UBALD1, MTG2, PPIL2, PCED1A, ZC3H3, TAB1, TSEN54, PLD2, MAP1S, TRMT61A, SBF1, VPS51, RAB43, ZNF500, LONP1, DENND4B, EHMT2, ZNF646, SEMA4C, PWWP2B,
SLC39A13, SRRT, KIAA0930, XRCC3, CCDC9, IL17RC, ZMIZ2, CDIPT, UPF1, INPPL1, USP20, TAFAZZIN, RANGAP1, NUBP2, CXXC1, HEXD, SMARCA4, MNT, ZNF784, TAF6L, TMEM161A, TUBGCP6, FPGS, GPAA1, DAZAP1
